# gdf2

Organism: Danio rerio
Source: FishEnrichr library GO Biological Process 2018
Set type: genes annotated to a Gene Ontology biological process

Genes (53):
gdf7, trib2, il11a, ephb3, mstnb, gdf5, tgfb5, tyro3, ngfra, ephb1, si:dkey-8e10, ephb2b, fgfr1a, il11b, LOC100332902, ephb3a, ephb4b, ngfrb, pebp1, erbb3b, mstna, flt1, sbk3, inha, trib1,
gdf11, ppef2a, si:ch73-40a2, ephb4a, flt4, epha2a, ephb2a, trib3, LOC100329589, inhbb, mst1ra, pdgfra, egfra, gdf3, fgfr1b, flt3, LOC101885590, erbb4a, gdf9, pak4, pak1, LOC100329520, ephb6, tgfb1b, erbb2,
erbb3a, epha2b, tgfb1a
